HSF A4A (AT4G18880)
Arabidopsis thaliana, AGRIS AtRegNet

DAP-seq targets, PMID 27203113 (716):
AGO6, PUM9, AT2G06000, Hop2, ACI1, AT2G46540, GSA2, AT5G31821, RSZ22, AT4G23880, Haspin, GAMT2, AT1G67680, UPB1, MIR159c, AT1G66510, AT2G20350, AT1G52343, AT1G06149, BZO2H1, PUX3, AT1G41827, AT4G00752, AT5G64690, RABG3B,
AT3G02500, ALIS5, AT1G30455, AT3G18580, CDF1, PFK4, AT4G14272, AT1G05170, AT2G19890, AT2G21130, RR12, TRM10, CLASP, AT3G53810, GSH2, AT3G26775, ALMT12, AT3G53910, CHX14, HB-12, AT2G44130, AT1G43575, NUDT16, RTFL18, AT2G47440,
GA20OX5, AT5G06420, LBD14, AT5G48310, DIM1A, AT3G52250, AT5G58540, AT3G44140, AT3G16840, AT2G25480, AT1G16790, UBC2, AT1G77800, AT1G74530, RTM2, PSY, AT5G28776, AT1G50580, PRT6, CYP708A3, AT3G05470, SAP5, NUDT9, ATG13, AT2G06960,
NPY5, AT4G38650, AT2G37370, MSL9, PCNA2, NUDT17, AT2G07716, AT4G09647, AT3G32047, AGL67, AT2G20100, AT5G46600, RLP19, FRL2, ARO3, AT1G13850, AT2G42650, AT4G29980, AT1G64050, AT4G22850, AT3G46585, OVA5, AT1G56520, ACS7, TTL4,
AT2G01020, WRKY74, AT4G39470, AT3G48400, EDA5, AT1G31935, AT5G41950, AT2G14900, MYC2, NRT1.8, AT2G42490, GRF5, AT2G25790, VDAC4, SKIP3, DAR4, AT3G47590, AT5G18970, AT4G18810, AT3G17350, AT1G18460, AT2G46550, AT4G25330, MIR160b, AT5G01440,
AT4G02740, AT3G42723, AT3G50620, AT4G23490, AT3G22470, AT4G32820, NST1, AT1G62420, AT1G01115, AT1G77530, PRR1, CDC48B, AT4G12240, MAKR4, UBC30, AT2G15840, BI1, AT2G04300, AT1G27850, HAP8, AT5G18740, AT5G52540, SK18, NDL3, G6PD6,
cpHsc70-2, AT4G34412, AT3G56590, AT1G31370, AT1G79510, AT1G43030, AT3G51760, EMB2788, RNR2A, ARR4, AT5G52450, AT3G05327, AT4G17585, AT1G19030, AT2G24130, ENODL11, AT2G30615, MYB4, AT3G46070, CLL1, AT3G04650, AT2G01810, AT2G43141, FBH2, AT2G28920,
AT2G20650, FLS3, AT2G15815, AT5G14011, PS2, AT2G19260, ABCG31, AT3G59980, AT3G28170, AT3G33055, SPL12, NOA1, SNRK2-8, AT1G42480, AGP41, SESA4, AT4G29905, RTFL2, AT4G34170, HA3, AT5G40880, AT2G36220, VAM3, AT5G53100, LIL3:1,
AT5G54920, AT4G00940, AT4G22066, BET9, AT1G09421, AT5G38220, GPAT8, SGR9, SPP1, AT5G35111, AT1G49938, UEV1D-4, AT5G40100, AT3G27150, AT4G08910, AT4G14060, TPS12, TOPP1, AT3G29788, AT5G07380, NF-YB6, ESC, AT1G11880, AT5G66070, AT1G29220,
AT5G38035, AOP1, AT1G30760, AT4G29640, AT5G37340, MKK2, PPI1, AT1G45230, AT1G76240, NUP155, AT1G21529, AT1G12330, CUL2, TOR, emb1427, ATCHX13, AT2G24755, FDM3, AT1G20380, SRO4, LSM1B, AT3G27360, AT5G22600, AT3G28770, MIF2,
AT1G35513, AT1G75560, AT4G06619, CRR2, AT5G16550, AT1G66080, TPS2, YUC2, LATE, KCS16, HSL1, AT3G49900, AT1G09160, AT1G69430, AT2G34930, RPI2, AT1G49032, AT2G43120, AT5G31804, CYP71B8, TT10, AT5G47229, AT4G24910, AT5G02450, HSP70T-2,
AT3G01400, AT4G08033, AT2G13623, AT3G53040, AT5G28773, AT1G19025, MAP3KA, AT1G50280, TPR3, AT5G35413, RGTA1, AT1G67035, AT1G48840, HR4, AT5G52050, AT1G69360, BHLH92, AT1G10320, AT5G54240, AT3G21481, NCED3, AT3G52630, AT1G11200, CZF1, FAS1,
AT1G42150, HB16, AT1G27150, UCNL, CYP707A4, AT3G66654, SEOR1, AT2G40765, AT4G05620, STOMAGEN, AT4G34730, AT5G24710, AT1G22110, KAPP, AT1G76350, AT1G50140, AT5G52780, AT1G67460, PGP10, AT5G19190, AIG2, AT1G35340, LFY, AT1G23810, EMB1865,
AT5G50270, AT2G16245, AT2G23090, AT1G74240, AT2G46787, AT4G19830, SUP, IMS2, UBC1, LUT2, NTRB, AT1G03580, TRM11, AT3G51540, AT1G27110, PCS2, AT5G43660, CPSUFE, SLAH2, AT5G16740, AT3G48480, AT2G34670, ANL2, AT1G30710, AT5G49040,
TBL2, AT1G50390, NLA, AT5G19420, AT2G33350, AT1G52470, RAN3, CAM7, AT4G31060, AT2G01023, AT1G27090, WRKY49, AT4G11385, AT2G24680, AT4G33180, AT5G25280, TRP1, CESA1, AT5G17280, AT1G13340, EMS1, RHS6, SYN1, DGL, AGO2,
AT4G17616, RTFL4, EIF3G1, ASA1, FER2, AT1G34575, AT2G36810, HD2C, AT4G39790, SK19, AT3G10240, AT2G08986, AT1G77520, emb2170, RABA5E, PEN2, GLU2, AT1G11730, ATCHR12, AT1G44608, AT2G28770, GSTL2, CDC20.4, AT5G08250, NFU4,
AT3G58450, AT2G29820, PUB18, AT2G41820, AT4G23460, FaTA, AT3G10840, AT4G14170, AT5G04000, DSK2, CTF18, AT2G34370, AT5G09480, AT3G30710, SUVR5, TIM17-3, LAF1, AT5G20310, AT5G57120, SEU, AT4G39110, AT3G19230, RABA1f, CYP94B2, DDB1A,
AT5G58490, AT3G51620, AT1G25530, CNGC5, AT5G03430, AT2G18970, AT3G19850, EXO70C1, AT2G13116, AT2G27200, AT2G25330, AT3G54550, PCNA1, AT3G26510, AT1G32910, PAC, AT4G39170, BPEp, ABCG14, CVP2, AT1G64560, AT1G30090, AT2G39690, AT2G07880, AT5G04390,
AT3G30719, AT1G43781, NF-YC8, AT1G42090, LCR11, AT5G23540, SCAR2, CKS, AT2G07806, AT3G60180, AT3G53550, AT2G45340, AT5G01720, DAA1, AT2G37890, CDC48, AT3G33058, AT5G11700, AT2G05920, AT4G30030, AT2G35945, AT5G14230, PRD3, AT4G22960, RPP13,
AT4G01280, RPS6, AT5G51105, AT1G68040, AT2G31290, AT2G43480, AT2G44120, AT5G28580, AT3G16565, ADF5, AT1G65180, AT4G18450, AT3G03790, AT4G12530, POK2, AT1G59550, MEE50, HSD5, KCS4, AT2G37400, SBTI1.1, PPCK1, AT5G52010, HTB9, AT1G09230,
AT3G47070, AT1G11300, AT2G41415, ARO4, AT4G20810, AT1G63640, SHR, AT4G07890, AT2G02330, AT3G03140, AT2G11180, CYP79C2, AT1G10090, BBX12, NAC2, AT3G07540, Hsp70-15, AT4G19450, AT3G57730, AT2G47560, AT5G02370, AT4G23530, ATPMEPCRC, IBM1, AT3G10980,
AT1G06265, SPL1, AT2G05330, REV, AT2G15270, AT1G59860, ACOS5, AT5G39895, AT1G52370, CYP71B28, AT4G04150, AT5G25920, KING1, PEL3, AT5G04670, AT5G35580, MPK4, AT5G06685, ATPMEPCRD, RLP26, AT3G48900, CLPB3, AMT1;2, ULT2, AT3G13310,
AT4G26488, AT2G29065, AT3G05835, AT5G49555, AT1G43600, LYC, AT5G03620, AT5G16900, JAZ10, UBQ7, RHL41, CKX7, AT2G34270, AT2G25590, AT5G01280, AT3G29110, AT2G28085, AT4G01455, AT1G71000, AT2G45840, CYP71B33, AT3G23700, AT1G09880, AT1G21550, AT5G55770,
SAC3B, GAUT12, AT2G11190, HSF4, AT4G19440, AT1G18910, ETR2, AT1G31050, AT1G36925, AT3G41761, CXE16, MDAR6, MEE23, AT1G09935, AT1G26090, AT5G11140, AT3G47110, AT3G15115, MAKR6, AT1G21670, AT4G33480, AME3, AT1G07850, AT1G44125, PUX5,
NF-YA6, AT1G53370, AT5G65910, QKY, TSO1, AT4G06708, AT4G08267, AT2G05310, MIR157d, AT4G17780, WUS, AT2G29620, TAF7, AT1G50732, FOP1, RAV2, AT5G12890, AT3G06440, RAD51, AT5G42120, PSD3, bHLH34, DFL1, CP1, AT5G45276,
HOS15, OFP8, MIR775, AT4G13620, AT1G22060, BIR1, AT4G03063, AT1G61840, AT1G53180, AT5G10890, AT4G36390, OLI2, AT2G37440, AT5G53800, AT4G01230, AT1G34545, NPC3, CSLB01, ATMAK3, TTN8, RABB1a, AT1G03140, GRX4, SCAR4, AT2G19180,
PLDP2, HDG1, RTFL17, AT4G06700, ZEU1, EMB2369, AT1G27270, EXO70B1, AT3G19610, MYB6, AT3G26890, AT5G35995, AT5G61570, AT2G15300, MIR395e, TPPH, AT3G18900, OFP2, AT4G20210, AT1G04645, AT1G10220, PGM2, AT5G37072, AT5G09890, AT3G11770,
AT1G54520, SAUR28, CLA1, HSFA7A, AT4G22280, TBL41, AT5G41900, AT5G54320, AtIPCS1, AT1G18420, AT5G41110, AT3G07090, AT3G43654, RHS18, AT3G27520, AT2G47950, AT2G02160, AT4G36988, HSFA2, AT2G25360, UNE2, AT2G27630, AT5G03320, AT2G04120, HSF A4A,
STS, AT1G32730, BEL1, AT5G39390, AUR1, AT1G77460, AT1G63840, SCL14, AT3G03855, AT2G23860, ASY1, AT1G76470, AT3G15909, AT1G20430, RTFL19, AT1G30440
